triose-phosphate isomerase activity
Macaca mulatta, Gene Ontology annotations

Catalysis of the reaction: D-glyceraldehyde 3-phosphate = dihydroxyacetone phosphate.

Identifier: GO:0004807
Parent terms: is a intramolecular oxidoreductase activity, interconverting aldoses and ketoses
Aspect: molecular function
Evidence codes: IBA biological aspect of ancestor; IEA electronic annotation; ISS sequence or structural similarity

Genes annotated directly (1):
- TPI1 (triosephosphate isomerase 1): enables, IEA; IBA; ISS
